Organism: Homo sapiens
Source: PTMsigDB
Category: kinase substrate sites from in vitro kinase-to-phosphosite screens

Substrates and sites (81):
- AIFM1 (apoptosis inducing factor mitochondria associated 1): S96
- ALDOC (aldolase, fructose-bisphosphate C): S45
- ANXA4 (annexin A4): S125
- ARID1A (AT-rich interaction domain 1A): S1182
- ARPC1B (actin related protein 2/3 complex subunit 1B): S328
- BAZ1A (bromodomain adjacent to zinc finger domain 1A): S1363
- CAMSAP2 (calmodulin regulated spectrin associated protein family member 2): S1286
- CHERP (calcium homeostasis endoplasmic reticulum protein): S904
- CHORDC1 (cysteine and histidine rich domain containing 1): T199
- COLGALT1 (collagen beta(1-O)galactosyltransferase 1): S607
- CRIP2 (cysteine rich protein 2): S115
- DCTPP1 (dCTP pyrophosphatase 1): S150
- DDX17 (DEAD-box helicase 17): S492
- DNPEP (aspartyl aminopeptidase): S383
- DUS3L (dihydrouridine synthase 3 like): T240
- EIF3H (eukaryotic translation initiation factor 3 subunit H): S290
- EIF5B (eukaryotic translation initiation factor 5B): S107
- FASN (fatty acid synthase): S1997
- FKBP15 (FKBP prolyl isomerase family member 15): S1152
- FNBP1 (formin binding protein 1): S431
- GFPT1 (glutamine--fructose-6-phosphate transaminase 1): S243
- GPHN (gephyrin): S280
- HDGF (heparin binding growth factor): S107
- HNRNPL (heterogeneous nuclear ribonucleoprotein L): S544
- HNRNPU (heterogeneous nuclear ribonucleoprotein U): S248
- HSP90AB1 (heat shock protein 90 alpha family class B member 1): S206
- IFRD1 (interferon related developmental regulator 1): S14
- IRF2BP2 (interferon regulatory factor 2 binding protein 2): S455; S457
- JPT1 (Jupiter microtubule associated homolog 1): S42
- KHSRP (KH-type splicing regulatory protein): S193
- KLC1 (kinesin light chain 1): S524
- KLC2 (kinesin light chain 2): S351
- KRT18 (keratin 18): S305
- LASP1 (LIM and SH3 protein 1): S61
- LMO7 (LIM domain 7): S342
- LRFN4 (leucine rich repeat and fibronectin type III domain containing 4): S585
- MAP3K20 (mitogen-activated protein kinase kinase kinase 20): S567
- MARK1 (microtubule affinity regulating kinase 1): S46
- MARK3 (microtubule affinity regulating kinase 3): S42
- MCM2 (minichromosome maintenance complex component 2): S229
- METTL1 (methyltransferase 1, tRNA methylguanosine): S27
- MYBBP1A (MYB binding protein 1a): S1166
- NCK1 (NCK adaptor protein 1): S85
- NEK9 (NIMA related kinase 9): S332; T333
- NOP58 (NOP58 ribonucleoprotein): S440
- NSF (N-ethylmaleimide sensitive factor, vesicle fusing ATPase): S207
- OPTN (optineurin): S469
- P62805: S48
- PA2G4 (proliferation-associated 2G4): S267
- PDCD4 (programmed cell death 4): S76
- PDE3A (phosphodiesterase 3A): T311
- PFAS (phosphoribosylformylglycinamidine synthase): T216
- PHAX (phosphorylated adaptor for RNA export): S149
- PIKFYVE (phosphoinositide kinase, FYVE-type zinc finger containing): S307
- PLEKHA5 (pleckstrin homology domain containing A5): S363
- PPP1R12A (protein phosphatase 1 regulatory subunit 12A): T637
- PRPF40A (pre-mRNA processing factor 40A): T921
- PRRC2A (proline rich coiled-coil 2A): S456
- PRRC2B (proline rich coiled-coil 2B): S1132
- PUM2 (pumilio RNA binding family member 2): S531
- PYGL (glycogen phosphorylase L): S396
- RALGAPA1 (Ral GTPase activating protein catalytic subunit alpha 1): S907
- RANBP3 (RAN binding protein 3): S58
- RMI1 (RecQ mediated genome instability 1): S456
- RPL8 (ribosomal protein L8): S14
- RPRD1A (regulation of nuclear pre-mRNA domain containing 1A): S249
- RPRD2 (regulation of nuclear pre-mRNA domain containing 2): S1031
- RPS2 (ribosomal protein S2): S190
- RPS8 (ribosomal protein S8): S159
- SEPHS1 (selenophosphate synthetase 1): S6
- SERBP1 (SERPINE1 mRNA binding protein 1): S202
- SQSTM1 (sequestosome 1): S24
- SRRM2 (serine/arginine repetitive matrix 2): S871
- SRSF10 (serine and arginine rich splicing factor 10): S133
- SRSF6 (serine and arginine rich splicing factor 6): S299
- TBC1D4 (TBC1 domain family member 4): S588
- UBAP2L (ubiquitin associated protein 2 like): S845
- VGLL4 (vestigial like family member 4): S28
- WARS1 (tryptophanyl-tRNA synthetase 1): S351
- WDR26 (WD repeat domain 26): S123
- ZC3H18 (zinc finger CCCH-type containing 18): T611

Kinase: CGK2 (protein kinase cGMP-dependent 2)
